# triphalangeal thumb-polysyndactyly syndrome

Organism: Homo sapiens
Source: GenCC gene-disease validity submissions

Genes (1):
- LMBR1 (limb development membrane protein 1): strong (autosomal dominant, PanelApp Australia)

Identifier: MONDO:0017454
